Organism: Homo sapiens
Source: Harmonizome dataset Pathway Commons Protein-Protein Interactions
Set type: interacting protein
Association: protein-protein associations from low-throughput or high-throughput protein-protein interaction data
Measurement: association by data aggregation

Genes (282):
AP2B1, ATP5F1C, PRKCQ, ACOX3, FRYL, E2F1, MAPK9, ADAM28, AURKB, TMX1, BRD3, UBC, ADCK1, TCOF1, BMPR1A, PDHA1, RIPK2, PKN3, ANAPC7, PRKCA, GTF2F1, HSP90AB1, MARK3, ARAF, NQO2,
CSNK1G3, PKMYT1, HCK, AZI2, RARG, MCM7, PLK4, NCBP2, LIMK1, DMAP1, POLR2I, TRIM34, POU2F1, PDPK1, CCND2, CDK2, AHRR, GSK3A, SLK, CAMK2D, TRIML1, NEK11, POLR2K, POLR2G, POLR2D,
RPS6KA2, SEC16A, MELK, ERCC5, RPS6KA1, PRKAB1, GTF2F2, TRIM26, COQ8A, TRIM39, MTA1, CCNB1, CSNK2A2, RIF1, EP300, PIP4K2C, EPHB4, CDKN1B, ALPK3, EPHB2, CSNK1A1, TRIM17, MAP3K2, YES1, ATP5F1A,
CCNB2, CKS1B, GTF2H1, GTF2E2, TMEM94, CAMK2G, MARK2, TNIK, RPA1, TBK1, GRAMD1A, CAD, FGFR1, BTK, TNFRSF14, MAPK3, RARA, LRIF1, CREBBP, SRRM2, CDKN1A, SPEG, SSB, MDM4, RPA3,
STK16, CCNA2, ATP5F1B, CDK1, DCTPP1, GTF2H3, MAP4K2, EIF2AK1, JAK2, MAP4K5, MAP2K2, TEC, USP2, CCND1, MKRN3, CCNE1, G3BP1, MLLT1, RB1, HRNR, CDK9, GTF2H4, HNF4A, JAK1, NKX3-1,
CCND3, RNF32, EPHB1, FYN, SIK3, ERCC3, EIF2AK4, SKP2, GTF2H5, NCK2, CDK5, CLK1, TAOK1, PKN1, ACVR2B, COPS6, TP53, TNK1, POLR2L, SYK, INPPL1, CCNA1, PRKCD, DCK, POLR2H,
CCNJ, MARK4, CILK1, AURKA, ACVR1, ATAD3B, PAK4, ANAPC5, FER, TRIM9, RBL1, TYK2, MAPK1, LSM14A, DOK1, GAPVD1, TTN, PRKAA1, MAPK6, CDK3, ALDOA, CDKN1C, ATF2, AP2A1, CSNK1E,
GMNN, POLR2J, TUBA1B, SP1, TRIM31, EEF1A1, POU5F1, NLK, ULK3, BRAF, BEX3, CAMK2B, MTOR, RBL2, SIK2, CCNH, TRIM5, BRD4, TNK2, MASP1, TAOK3, CSNK2A1, ANP32A, CTDP1, CDK6,
ACTN4, CDT1, POU2F2, TRIM21, EIF3J, MBP, CCNE2, ACTB, RNF7, GOLGA2, POLR2C, HPS6, CDC20, TGFBR1, GSK3B, TBKBP1, TESK2, MAP3K3, RPA2, GAK, PTK2, RPS6KA3, TRIM2, PRKD2, DYRK1A,
SACK1A, PRKAB2, DDR1, WEE1, HSP90AA1, LYN, CSNK1D, CDK7, SUPT5H, CKS2, LIMK2, NTRK1, NEK9, RNF41, GFPT1, POLR2A, CSK, KIT, ADK, POLR2E, BMP2K, GTF2H2, POLR2F, TANK, SRC,
NCBP1, MAPK15, RBM48, ABL2, CAMKK2, PRKCB, MAPK14, MAP3K4, A2M, PDE4A, CSNK2B, SHC1, ERCC2, ATP2B4, AFF4, TSC1, PTPN18, CDK12, BRCA1, PRKDC, MAP3K11, ACVR1B, CDK4, C2CD5, PTK2B,
POLR2B, AAK1, ESR1, ANXA2, HIPK1, AP2M1, DOK2

Set: MNAT1
MNAT CDK-activating kinase assembly factor 1. The protein encoded by this gene, along with cyclin H and CDK7, forms the CDK-activating kinase (CAK) enzymatic complex. This complex activates several cyclin-associated kinases and can also associate with TFIIH to activate transcription by RNA polymerase II. Two transcript variants encoding different isoforms have been found for this gene. [provided by RefSeq, Sep 2011] (NCBI Entrez Gene Database, 4331)
Link: http://www.ncbi.nlm.nih.gov/gene/4331
